increased interleukin-4 secretion
Mus musculus (genes given as human orthologs), Harmonizome dataset MPO Gene-Phenotype Associations

increase in the production or release of a soluble factor produced by activated T-cells that induces the expression of MHC class II genes and FC receptors on B-cells and causes their proliferation and differentiation; it also acts on T-cells, mast cells and several other hematopoietic lineage cells (Mammalian Phenotype Ontology, MP_0008699)

Link: http://www.informatics.jax.org/searches/Phat.cgi?id=MP:0008699
Set type: phenotype
Association: gene-phenotype associations from phenotyping studies of knockout mice
Measurement: association by various assays depending on phenotype

Genes (48):
- AHNAK (AHNAK nucleoprotein)
- ATF3 (activating transcription factor 3)
- BHLHE41 (basic helix-loop-helix family member e41)
- CCR4 (C-C motif chemokine receptor 4)
- CCR5 (C-C motif chemokine receptor 5)
- CD274 (CD274 molecule)
- CD300LF (CD300 molecule like family member f)
- CISH (cytokine inducible SH2 containing protein)
- CTLA4 (cytotoxic T-lymphocyte associated protein 4)
- CTSE (cathepsin E)
- DMD (dystrophin)
- DTX1 (deltex E3 ubiquitin ligase 1)
- DUSP4 (dual specificity phosphatase 4)
- E2F1 (E2F transcription factor 1)
- EIF2AK2 (eukaryotic translation initiation factor 2 alpha kinase 2)
- FLG (filaggrin)
- GPR34 (G protein-coupled receptor 34)
- GPR84 (G protein-coupled receptor 84)
- HAVCR1 (hepatitis A virus cellular receptor 1)
- HCST (hematopoietic cell signal transducer)
- HRH1 (histamine receptor H1)
- IFNB1 (interferon beta 1)
- IFNG (interferon gamma)
- IL27RA (interleukin 27 receptor subunit alpha)
- IL4R (interleukin 4 receptor)
- IL6 (interleukin 6)
- ITK (IL2 inducible T cell kinase)
- LAT (linker for activation of T cells)
- MARK2 (microtubule affinity regulating kinase 2)
- MBP (myelin basic protein)
- MEFV (MEFV innate immunity regulator, pyrin)
- MIF (macrophage migration inhibitory factor)
- MMP9 (matrix metallopeptidase 9)
- NFATC2 (nuclear factor of activated T cells 2)
- NFKB2 (nuclear factor kappa B subunit 2)
- POU2AF1 (POU class 2 homeobox associating factor 1)
- PPIA (peptidylprolyl isomerase A)
- RAD50 (RAD50 double strand break repair protein)
- RNF128 (ring finger protein 128)
- SAMSN1 (SAM domain, SH3 domain and nuclear localization signals 1)
- SH2D2A (SH2 domain containing 2A)
- SIRT7 (sirtuin 7)
- SPP1 (secreted phosphoprotein 1)
- STAT4 (signal transducer and activator of transcription 4)
- STK4 (serine/threonine kinase 4)
- TIPE2 (TNF alpha induced protein 8 like 2)
- TNFRSF21 (TNF receptor superfamily member 21)
- TNFSF13 (TNF superfamily member 13)
